# TIGD7 (tigger transposable element derived 7)

Organism: Homo sapiens
Source: ChEA3 tissue library, circulatory
Content: genes co-expressed with the factor in samples of this tissue

Co-expressed genes (300):
VTI1B C8orf48 PIERCE2 FAM218A ZKSCAN8P1 DCAF6 OPN1SW ZNF625-ZNF20 ZNF311 SNX24 SLC39A6 PARN DORIP1 URI1 FAP JRKL RP11-111K18.1 GOLGA5 AC108463.2 MAP2K4 NUDT12 CEP120 MAP3K7 PRPF18 ZNF222
SPIN3 OPTN ATMIN PPP3CC TRMT11 FERRY3 C21orf140 RARS2 EMC2 SCFD1 AGA RWDD4 UGGT2 ZNF343 DSTN CFAP58 FRG1CP ERCC8 HDDC2 VN1R107P DEPDC7 RP11-27I1.4 ANKRD31 EIF2S2 RNF20
CAPRIN2 STAMBP HDHD2 LIMA1 PKDREJ PRR16 MICU2 NHS CFAP44 IFT74 DNAI3 TTC12 IFTAP AP4E1 ZMAT4 LNP1 GORAB FSIP1 MAP4K3 RMP64 NPR3 CFAP36 EBAG9 XPOT SLC37A3
TSEN15 NKAPL JKAMP SCRN3 FERMT2 UGP2 CATSPERE IQUB GARS1 UMAD1 TOM1L1 BBS7 ANKRA2 NEK7 ZNF594 ORC3 GLIPR1 AC026348.1 IKBIP SLC35B3 TRIT1 ADPRM RP11-266K4.1 PFN4 MAGEF1
BBOF1 AC016577.1 LACC1 MTRF1L RP11-65B7.2 INHA RPS6KC1 SLC30A9 NPTN ANKMY2 DARS1 GLT8D1 TPM2 UBXN8 RAB23 AVEN RP11-111F5.2 HEPH HSF2BP AP3B1 TWF1 RAB3GAP1 TOMM70 RAD23B PIGCP1
TRAPPC11 REXO2 WDR41 NDUFS4 TMEM117 ZFP28 LRRC17 RP11-611L7.2 ERLEC1P1 CLDN12 MAP9 GUCY2F TPM1 MRPL3 ADO LIPJ FST RRAS2 ZNF25 KIZ KYAT3 BTBD8 KRCC1 POT1 BMI1
DPP4 ACP1 CFAP43 ARL1 PABPC5 ZNF239 ZNF134 ENOX1 SUPT3H METAP1 DNAJC1 ELMOD2 BBS12 ZNF404 ZNF211 RP11-432B6.3 RP11-43F13.1 ATP2C1 SNX7 MYO1B ZNF155 TRAK2 ZNF226 FBXO4 ZNF256
PTER GOPC TIGD2 TIMM8AP1 LGR4 PARD3 SLC35G1 SERF1AP1 NARS1 UAP1 MINDY3 GJA1 ADH5 LL0XNC01-116E7.5 ODAD4 DDR2 ERCC5 NKIRAS1 FGF7 TLCD4-RWDD3 ATP13A3 RP11-397J20.1 LRIF1 TXNRD3 LRRC15
CBX3P2 ZNF112 APLF ARHGAP21 WASHC5 HSD11B1 SSX2IP NDEL1 ADAMTS3 ADAMTS6 FIP1L1 PANX1 ATP6V1E1 C1QL3 IL36B IMPACT LPAR1 CALHM5 NRDC DNAJC25 ZNF596 DIPK1A MCEE HMGB1P31 CALD1
STX2 NOC3L AC090094.1 ZNF577 FBXO32 ZSCAN26 RWDD2A AMZ2 SH3BGR ALDH1L2 MSX2 ACTA2 MSANTD4 LARP6 ETAA1 NOXRED1 NFYB PRKAA1 P4HA1 TSGA10 WDR47 PAPPA COPB2 SEMA3C ZSCAN23
PGM3 TIGD6 FRS2 CALU PDC PPFIBP2 MTHFD1L SLC25A43 B4GALT4 SGCE NT5C2 RANBP9 DHX32 DECR1 ADAM9 RP11-680E19.2 POPDC3 BLTP3B DEFB109D RP11-611O2.3 THAP12 WDR88 MKRN1 SARS1 VPS37A
TMEM198 STK38 RAB10 ZNF433 USO1 ITGB1 NR3C1 RP11-339B21.8 SLC66A3 ZBED11 FAM47E-STBD1 RAD17 MRPS35 TPM4 FKBP9 ASAH2 KIAA0753 WDR35 OSTC IFT57 DERL1 CTD-3018O17.5 TIMMDC1 ZMYND11 PCDHGB2
